Organism: Mus musculus
Source: Gene Ontology annotations
Aspect: molecular function
Evidence codes: ISO sequence orthology

Genes annotated directly (1):
- Ifnb1 (interferon beta 1, fibroblast): enables, ISO

GO term: chloramphenicol O-acetyltransferase activity
Catalysis of the reaction: chloramphenicol + acetyl-CoA = chloramphenicol 3-acetate + CoA.
Identifier: GO:0008811
Parent terms: is a O-acetyltransferase activity
